endoplasmic reticulum membrane fusion
Arabidopsis thaliana, Gene Ontology annotations

The joining of 2 or more lipid bilayer membranes that surround the endoplasmic reticulum.

Identifier: GO:0016320
Synonyms: ER membrane fusion
Parent terms: is a endoplasmic reticulum organization; is a endoplasmic reticulum membrane organization; is a organelle membrane fusion
Aspect: biological process
Evidence codes: IBA biological aspect of ancestor

Genes annotated directly (3):
- AT1G72960 (Root hair defective 3 GTP-binding protein (RHD3)): involved in, IBA
- RL2 (Root hair defective 3 GTP-binding protein (RHD3)): involved in, IBA
- RHD3 (Root hair defective 3 GTP-binding protein (RHD3)): involved in, IBA
